Organism: Homo sapiens
Source: Harmonizome dataset DGIdb Drug Targets 2026
Set type: drug
Association: protein-drug associations by data aggregation and curation
Measurement: association by data aggregation

Genes (12):
- HRAS (HRas proto-oncogene, GTPase)
- CDK1 (cyclin dependent kinase 1)
- NRAS (NRAS proto-oncogene, GTPase)
- RGS4 (regulator of G protein signaling 4)
- KAT2A (lysine acetyltransferase 2A)
- DRD1 (dopamine receptor D1)
- CBX1 (chromobox 1)
- ATXN2 (ataxin 2)
- ATAD5 (ATPase family AAA domain containing 5)
- ALDH1A1 (aldehyde dehydrogenase 1 family member A1)
- VDR (vitamin D receptor)
- EHMT2 (euchromatic histone lysine methyltransferase 2)

Set: BAY 11-7082
Link: https://dgidb.org/results?searchType=drug&searchTerms=BAY 11-7082
